Organism: Homo sapiens
Source: Enrichr library Rummagene signatures
Set type: gene sets mined from supplementary tables of open-access papers
Resource: https://rummagene.com/

Labelled down (475):
RHNO1, GINS3, OIP5, TMPO, MYBL2, ENTREP3, TMEM97, HADH, PKMYT1, PARVB, ADCY3, LSM2, PLEKHO1, CHRNA5, ODF2, SKP2, BPHL, PTMA, FANCI, FUS, FEN1, NUP188, TRNP1, NCAPG, PRIM1,
ORC1, CCNB2, NRM, NCAPD2, EIF5AL1, TUBA1B, TUBA1C, MTFP1, GTSE1, ANXA5, TUBG1, RPL3, MCM10, SRGAP2, HSPA2, H3C15, CDKN3, PTTG3P, XRCC2, CENPW, HPDL, DHFR, RNASEH2A, MYO19, H2AX,
KIF18B, SLC25A10, SLC25A19, CDC6, EEFSEC, DNMT3B, CHAF1A, FAM216A, TCF19, ESPL1, EME1, POLE, SHMT1, CENPA, ANLN, DHFR2, P2RX5, HAUS4, PCBP3, HMGB3, CDK1, ACLY, MCM6, RAD54L, SORD,
LRP8, LHPP, BLM, STMN1, SKA3, SMTNL2, RRM2, THOC3, TTK, SFXN2, HNRNPA1L3, FANCE, FN3KRP, YBX1, CEP78, GINS1, NUDT1, SAE1, RANBP1, HES6, CDC25A, RFC2, CKAP2L, H1-0, H2BC11,
MKI67, E2F1, PACSIN1, KNSTRN, RFC3, TACC3, NLE1, IQGAP3, TCOF1, ATAD2, HNRNPUL2, HMGN2, COTL1, ORC6, PPIF, HIP1, KHK, ARRB2, NUSAP1, METTL3, TOP2A, ACAD9, PTP4A3, LRRC20, RUMY2,
ARHGAP11A, TEDC2, LOXL3, ARHGEF39, KIF11, SEPHS1, PIMREG, APOBEC3F, MCM4, UBE2C, NASP, FAH, APOBEC3D, DEPDC1, NOP53, SF3B3, ODC1, CPNE2, OXA1L, HAUS8, WRAP53, RPL12, KIFC1, COQ2, NT5DC2,
TRIM25, BEND3, H3C13, FANCC, TFDP1, EPOR, CCDC74B, CENPE, H2AJ, KIF14, HMMR, DPF1, DLGAP5, CASP2, EXO1, FAAP24, UNG, SHCBP1, SPDL1, SMPD4, CDT1, TMEM121, TRAIP, CDC25C, BDH1,
MDC1, RAD51, UBE2S, DDX11, ENHO, PSRC1, C2CD4C, NCAPD3, TUBB, RPA3, HNRNPA1, NDC80, APOBEC3B, NRGN, MELK, FANCD2, CAPN5, BRCA1, CENPN, RUMY3, FBL, TYRO3, SLC29A1, XRCC3, HASPIN,
FOXM1, CIT, UHRF1, WDR76, TROAP, H3C14, TUBB4A, SPC24, WDR62, HMGA1, HNRNPAB, RECQL4, DSCC1, RFC4, SNAI1, KIF4A, MT1X, H1-10, LHX2, SPAG5, KIF22, KIF23, CDKN2C, RAC3, HMGB2,
NPR3, PTTG1, FOXRED2, KIF20A, TBCD, PSMC3IP, APOBEC3H, LMNB2, OLFM1, CLSPN, MESP1, FDPS, HJURP, NSD2, HMGB1, ZNF367, BUB1, ASF1B, POLR1E, PTTG2, MCM5, CCNA2, MAD1L1, RMI2, HAUS7,
EFHD1, TIPE1, DOK1, ANP32B, EIF5A, BRCA2, DCLRE1B, AIF1L, INCENP, CALML4, PRC1, TEAD4, DDX11L8, HNRNPA1L2, APOBEC3G, TLCD3A, H2AZ2, FMNL3, KCNIP3, DPYSL2, TIMELESS, CBS, GLA, EBP, NXPH4,
SPC25, TIPIN, CNTFR, E2F8, DDX12P, RNF26, FOXRED1, ZWINT, TK1, CNIH2, EXOSC2, SUV39H1, EIF4EBP2, PHGDH, GLB1L2, CABLES2, HAUS5, NUDT8, CHEK1, MT2A, REEP4, CA8, CTPS1, TFDP3, E2F2,
TRAPPC9, RAN, NUP85, PBK, TNNT1, LIG1, FKBP5, KNL1, PHF19, ADARB1, TTC38, CDCA7, GNG7, DUT, HIRIP3, NOP56, PLK1, CENPO, NECAB2, DTL, NCAPG2, ALYREF, ELAVL1, RFC5, SMAGP,
MAD2L1, SRSF2, CDK2, CDC45, F12, PRIMA1, TAF15, CALM3, RPL10A, SSRP1, SACK1D, MCM3, FANCG, CDCA2, CDCA5, GSTO1, AURKB, NES, PLP2, LMNB1, CCHCR1, POLD1, CORO1A, NUF2, HEXIM1,
MAD2L2, SLC25A5, KCNK5, MCM7, MTFR2, MOCOS, NEK2, GEMIN4, CENPK, TMEM109, FSCN1, CCNB1, TONSL, RUMY1, CEP55, ZP3, DNAJC9, RRP1B, KIF24, KIF4B, CDC20, PAQR4, CDCA4, DNMT1, TPX2,
CCNF, MXD3, KIF26A, FAM222A, GRK6, SAPCD2, CARHSP1, WDHD1, GPRIN1, OAS3, SLC25A15, SHMT2, EIF4A3, ASRGL1, RAD51AP1, CDCA8, PIF1, MNS1, SLC25A3, TICRR, TDP1, ADAM11, PRR11, RIBC2, BIRC5,
RRM1, ASPM, KIF15, ITPKA, IMPA2, PCK2, RUMY4, CENPM, CHTF18, KCNS3, LDHA, SGO1, CENPI, DARS2, CENPF, GINS2, LRR1, BUB1B, POC1A, JPT1, UBE2T, TRIP13, DHTKD1, TEX19, CHAF1B,
BCL2L12, MIS18A, DTYMK, ERCC6L, HROB, RPS2, SIVA1, TUBB4B, CKS1B, YBX2, DEPDC1B, KIF2C, CDC42EP2, RACGAP1, MCM2, CMC4, PASK, MRPS2, CENPH, RPS9, ATRIP, CCNE2, NUP93, GINS4, KPNA2,
POLA2, KCNAB2, CENPU, PYCR1, TEDC1, IGFLR1, H2AZ1, IL17RB, CALB2, NCAPH, NEIL3, OXCT1, MACROD1, PCLAF, CDCA3, ARHGAP33, SH3BP1, CCDC74A, POLQ, FANCA, SKA1, RTN4RL2, H2BC13, AURKA, MTHFD1

Set: PMC5323210-oncotarget-07-66003-s003.xlsx-Down 5FUVSCtrl 48hr-Gene ID
Study: PMC5323210
